Gene set: MP_LONG_TOENAILS
Species: Mus musculus
Database: MSigDB 2026.2.Mm, Mammalian Phenotype Ontology
Description: increased length of the toenails
Exact source: MP:0000583

Members (6):
Dsg4, Egfr, Hr, Krt90, L1cam, Msx2
